DrugBank Drug Targets
Organism: Homo sapiens
Source: Harmonizome
Sets of proteins targeted by drugs by manual literature curation

TTR (2-[3,5-DICHLORO-4-(2-{2-[2(2-MERCAPTOETHOXY)ETHOXY]ETHOXY}ETHOXY)PHENYLAMINO]BENZOIC ACID)
TTR (2',6'-DIFLUOROBIPHENYL-4-CARBOXYLIC ACID)
TTR (2,6-dimethyl-4-[(E)-2-phenylethenyl]phenol)
MAPK14 (N-(cyclopropylmethyl)-2'-methyl-5'-(5-methyl-1,3,4-oxadiazol-2-yl)biphenyl-4-carboxamide)
DUT (1-{(2S,5S)-4-FLUORO-5-[(TRITYLOXY)METHYL]TETRAHYDROFURAN-2-YL}PYRIMIDINE-2,4(1H,3H)-DIONE)
BACE1 (N-[(5R,14R)-5-AMINO-5,14-DIMETHYL-4-OXO-3-OXA-18-AZATRICYCLO[15.3.1.1~7,11~]DOCOSA-1(21),7(22),8,10,17,19-HEXAEN-19-YL]-N-METHYLMETHANESULFONAMIDE)
DHFR (2,4-Diamino-5-Methyl-6-[(3,4,5-Trimethoxy-N-Methylanilino)Methyl]Pyrido[2,3-D]Pyrimidine; A pyridopyrimidine that has formula C19H24N6O3. (Chemical Entities of Biological Interest Ontology, CHEBI_41589))
FNTA, FNTB ((20S)-19,20,21,22-TETRAHYDRO-19-OXO-5H-18,20-ETHANO-12,14-ETHENO-6,10-METHENO-18H-BENZ[D]IMIDAZO[4,3-K][1,6,9,12]OXATRIAZA-CYCLOOCTADECOSINE-9-CARBONITRILE)
LTF (Alpha-D-Fucose; A D-fucopyranose having alpha-configuration at its anomeric centre. (Chemical Entities of Biological Interest Ontology, CHEBI_42564))
BACE1 ((2S)-4-(4-fluorobenzyl)-N-(3-sulfanylpropyl)piperazine-2-carboxamide)
PTPN1 (2-(Oxalyl-Amino)-4,7-Dihydro-5h-Thieno[2,3-C]Pyran-3-Carboxylic Acid)
APP (Methionine Sulfoxide)
PYGM (5-{3-[3-(2,4-DICHLORO-BENZOYL)-UREIDO]-2-METHYL-PHENOXY}-PENTANOIC ACID)
HSP90AA1 (4-(2-methoxyethoxy)-6-methylpyrimidin-2-amine)
F2, PRSS1 ((S)-N-(4-carbamimidoylbenzyl)-1-(2-(cyclohexylamino)ethanoyl)pyrrolidine-2-carboxamide)
MMP12 (N-oxo-2-(phenylsulfonylamino)ethanamide)
B4GALT1, LYZ (Di(N-Acetyl-D-Glucosamine))
ARG1 (S-{2-[Amino(Dihydroxy)-Lambda~4~-Sulfanyl]Ethyl}-D-Cysteine)
PYGM (Fluoro-Phosphite Ion)
PRSS1 (4-{[1-Methyl-5-(2-Methyl-Benzoimidazol-1-Ylmethyl)-1h-Benzoimidazol-2-Ylmethyl]-Amino}-Benzamidine)
PNMT ((1S,4R,9S)-5-(trifluoromethyl)-1,2,3,4-tetrahydro-1,4-methanonaphthalen-9-amine)
ALDOA (N-(4-CHLOROPHENYL)-3-(PHOSPHONOOXY)NAPHTHALENE-2-CARBOXAMIDE)
DYRK1A (N-(5-{[(2S)-4-amino-2-(3-chlorophenyl)butanoyl]amino}-1H-indazol-3-yl)benzamide)
PDF (2-[(Formyl-Hydroxy-Amino)-Methyl]-Heptanoic Acid [1-(2-Hydroxymethyl-Pyrrolidine-1-Carbonyl)-2-Methyl-Propyl]-Amide)
EPHX2 (N-[(CYCLOHEXYLAMINO)CARBONYL]GLYCINE)
BACE1 (2-amino-6-[2-(1H-indol-6-yl)ethyl]pyrimidin-4(3H)-one)
PIM1 ((2S)-1,3-benzothiazol-2-yl{2-[(2-pyridin-3-ylethyl)amino]pyrimidin-4-yl}ethanenitrile)
NOS2, NOS3 (ETHYL 4-[(4-METHYLPYRIDIN-2-YL)AMINO]PIPERIDINE-1-CARBOXYLATE)
TTR (3-({[(1Z)-(2-methoxyphenyl)methylidene]amino}oxy)propanoic acid)
ACHE (3-[(1s)-1-(Dimethylamino)Ethyl]Phenol)
